# positive regulation of aldosterone biosynthetic process

Organism: Mus musculus
Source: Gene Ontology annotations
Aspect: biological process
Evidence codes: IEA electronic annotation; ISO sequence orthology; ISS sequence or structural similarity

Any process that activates or increases the frequency, rate or extent of the chemical reactions and pathways resulting in the formation of aldosterone.

Genes annotated directly (3):
- Bmp6 (bone morphogenetic protein 6): involved in, IEA; ISO
- Dab2 (disabled 2, mitogen-responsive phosphoprotein): involved in, ISO
- Wnt4 (WNT family member 4): involved in, ISS; IEA; ISO

Identifier: GO:0032349
Synonyms: up regulation of aldosterone biosynthetic process; up-regulation of aldosterone biosynthetic process; upregulation of aldosterone biosynthetic process
Parent terms: is a regulation of aldosterone biosynthetic process; is a positive regulation of steroid hormone biosynthetic process; is a positive regulation of alcohol biosynthetic process
Regulates: positively regulates aldosterone biosynthetic process
